Phospholipids
Homo sapiens, Harmonizome dataset dbGAP Gene-Trait Associations

Set type: trait
Association: gene-trait associations curated from genetic association studies
Measurement: genetic association by data aggregation from genome-wide association and other genetic association studies

Genes (32):
- TMEM258 (transmembrane protein 258)
- FADS1 (fatty acid desaturase 1)
- FADS2 (fatty acid desaturase 2)
- MYRF (myelin regulatory factor)
- FEN1 (flap structure-specific endonuclease 1)
- ELOVL2 (ELOVL fatty acid elongase 2)
- SYCP2L (synaptonemal complex protein 2 like)
- NTAN1 (N-terminal asparagine amidase)
- TMEM229B (transmembrane protein 229B)
- PKD2L1 (polycystin 2 like 1, transient receptor potential cation channel)
- ZNF512 (zinc finger protein 512)
- ZPR1 (ZPR1 zinc finger)
- EGFL8 (EGF like domain multiple 8)
- AGPAT1 (1-acylglycerol-3-phosphate O-acyltransferase 1)
- DAGLA (diacylglycerol lipase alpha)
- BEST1 (bestrophin 1)
- PNLIPRP2 (pancreatic lipase related protein 2 (gene/pseudogene))
- GCKR (glucokinase regulator)
- ZNF600 (zinc finger protein 600)
- ABHD3 (abhydrolase domain containing 3, phospholipase)
- ITGA9 (integrin subunit alpha 9)
- ILKAP (ILK associated serine/threonine phosphatase)
- OR8I2 (olfactory receptor family 8 subfamily I member 2)
- SYT9 (synaptotagmin 9)
- DLG2 (discs large MAGUK scaffold protein 2)
- RUNX1 (RUNX family transcription factor 1)
- AGPAT3 (1-acylglycerol-3-phosphate O-acyltransferase 3)
- PDXDC1 (pyridoxal dependent decarboxylase domain containing 1)
- LCT (lactase)
- ABCB1 (ATP binding cassette subfamily B member 1)
- TNXB (tenascin XB)
- STIM2 (stromal interaction molecule 2)
